Organism: Homo sapiens
Source: Harmonizome dataset GeneRIF Biological Term Annotations
Set type: biological term
Association: gene-biological term associations from literature-supported statements describing functions of genes
Measurement: association by literature curation

Genes (70):
- ATM (ATM serine/threonine kinase)
- ATR (ATR checkpoint kinase)
- ATRIP (ATR interacting protein)
- BLM (BLM RecQ like helicase)
- BRCA1 (BRCA1 DNA repair associated)
- BRCA2 (BRCA2 DNA repair associated)
- CDC45 (cell division cycle 45)
- CHAF1A (chromatin assembly factor 1 subunit A)
- CHEK1 (checkpoint kinase 1)
- CHTF18 (chromosome transmission fidelity factor 18)
- CLSPN (claspin)
- CTC1 (CST telomere replication complex component 1)
- DCLRE1C (DNA cross-link repair 1C)
- FAAP24 (FA core complex associated protein 24)
- FAN1 (FANCD2 and FANCI associated nuclease 1)
- FANCD2 (FA complementation group D2)
- FANCI (FA complementation group I)
- FANCM (FA complementation group M)
- FEN1 (flap structure-specific endonuclease 1)
- H2AX (H2A.X variant histone)
- HMGA2 (high mobility group AT-hook 2)
- INO80 (INO80 complex ATPase subunit)
- LMNA (lamin A/C)
- MCM2 (minichromosome maintenance complex component 2)
- MCM7 (minichromosome maintenance complex component 7)
- MDC1 (mediator of DNA damage checkpoint 1)
- MMS22L (MMS22 like, DNA repair protein)
- MRE11 (MRE11 double strand break repair nuclease)
- MSH2 (mutS homolog 2)
- MSH6 (mutS homolog 6)
- MUS81 (MUS81 structure-specific endonuclease subunit)
- NABP2 (nucleic acid binding protein 2)
- NBN (nibrin)
- NEIL1 (nei like DNA glycosylase 1)
- PARG (poly(ADP-ribose) glycohydrolase)
- PARP1 (poly(ADP-ribose) polymerase 1)
- PARPBP (PARP1 binding protein)
- PCNA (proliferating cell nuclear antigen)
- PIF1 (PIF1 5'-to-3' DNA helicase)
- POLA1 (DNA polymerase alpha 1, catalytic subunit)
- POLA2 (DNA polymerase alpha 2, accessory subunit)
- POLH (DNA polymerase eta)
- POLI (DNA polymerase iota)
- POLK (DNA polymerase kappa)
- POT1 (protection of telomeres 1)
- PRIM1 (DNA primase subunit 1)
- RAD18 (RAD18 E3 ubiquitin protein ligase)
- RAD50 (RAD50 double strand break repair protein)
- RAD51 (RAD51 recombinase)
- RAD51D (RAD51 paralog D)
- RECQL (RecQ like helicase)
- REV1 (REV1 DNA directed polymerase)
- RFC1 (replication factor C subunit 1)
- RPA1 (replication protein A1)
- RPA2 (replication protein A2)
- SETMAR (SET and mariner transposase domain methyltransferase)
- SMARCAL1 (SNF2 related chromatin remodeling annealing helicase 1)
- STN1 (STN1 subunit of CST complex)
- TEN1 (TEN1 subunit of CST complex)
- TERF2 (telomeric repeat binding factor 2)
- TIMELESS (timeless circadian regulator)
- TIPIN (TIMELESS interacting protein)
- TONSL (tonsoku like, DNA repair protein)
- TOP1 (DNA topoisomerase I)
- TOPBP1 (DNA topoisomerase II binding protein 1)
- TP53 (tumor protein p53)
- TP53BP1 (tumor protein p53 binding protein 1)
- TWNK (twinkle mtDNA helicase)
- WRN (WRN RecQ like helicase)
- ZRANB3 (zinc finger RANBP2-type containing 3)

Gene list: forks
